MIXL1 (Mix paired-like homeobox) (part 3 of 3)
Homo sapiens, GTRD 20.06

Method: at least one ChIP-seq meta-cluster of the factor in the promoter, -1000 to +100 bp from the transcription start site

Bound genes, continued:
PCYOX1, PCYT1B, PDCD10, PDCD11, PDCD2, PDCD2L, PDCD6, PDCD7, PDCL, PDE1B, PDE2A, PDE2A-AS1, PDE4A, PDE4C, PDE4D, PDE4DIP, PDE6D, PDE7B-AS1, PDE8A, PDE9A, PDF, PDGFB, PDGFRA, PDGFRB, PDHB,
PDHX, PDIA3, PDIA5, PDIA6, PDK2, PDK4, PDLIM1, PDLIM2, PDPR, PDPR2P, PDRG1, PDS5A, PDS5B, PDSS2, PDXDC2P-NPIPB14P, PDXK, PDXP, PDXP-DT, PDZD8, PDZD9, PDZK1, PEBP1, PECR, PEDS1, PEDS1-UBE2V1,
PEG3, PELATON, PELO, PELP1, PELP1-DT, PER2, PER3, PEX1, PEX10, PEX12, PEX14, PEX19, PEX3, PEX5, PEX5L, PFDN4, PFDN5, PFKFB3, PFKFB3-AS1, PFKFB4, PFKL, PFKM, PFN1, PFN2, PGAM1,
PGAM5, PGAP3, PGAP4, PGBD4, PGBD5, PGCKA1, PGGT1B, PGM2L1, PGP, PGRMC1, PGRMC2, PGS1, PHACTR2, PHACTR4, PHB1, PHB2, PHF1, PHF10, PHF11, PHF12, PHF13, PHF14, PHF19, PHF20, PHF20L1,
PHF3, PHF5A, PHF6, PHF8, PHIP, PHKB, PHLDA1, PHLDB2, PHLPP1, PHOSPHO2, PHRF1, PI4K2A, PIAS1, PIDD1, PIERCE1, PIEZO2, PIGB, PIGBOS1, PIGG, PIGK, PIGL, PIGN, PIGO, PIGO-AS1, PIGT,
PIGU, PIGW, PIGZ, PIH1D1, PIH1D2, PIK3AP1, PIK3C2A, PIK3CA, PIK3CB, PIK3IP1, PIK3R1, PIK3R3, PIK3R4, PIKFYVE, PIM1, PIM3, PINK1, PIP4K2B, PIP4P1, PIP4P2, PIP5K1A, PIP5K1B, PIP5KL1, PIPOX, PISD,
PITPNA, PITPNM3, PITRM1, PITX3, PIWIL2, PJA2, PKD1, PKD1L2, PKD1P6, PKD2, PKIB, PKLR, PKM, PKN2, PKN3, PKNOX1, PKP3, PKP4, PLA2G12B, PLA2G4B, PLA2G4D, PLA2G4E-AS1, PLA2G6, PLAGL2, PLAU,
PLBD2, PLCB3, PLCG1, PLCH1, PLCXD1, PLCXD2, PLD1, PLEC, PLEKHA1, PLEKHA2, PLEKHA8, PLEKHA8P1, PLEKHG4, PLEKHH1, PLEKHH2, PLEKHH3, PLEKHJ1, PLEKHM1P1, PLEKHM3, PLEKHN1, PLG, PLGRKT, PLIN4, PLK1, PLK2,
PLK3, PLOD2, PLPBP, PLPP1, PLPP6, PLPPR1, PLS1, PLSCR1, PLSCR3, PLSCR4, PLSCR5, PLXDC1, PLXNA2, PLXNB1, PLXNB2, PLXNB3, PLXND1, PM20D2, PMEL, PML, PMPCA, PMPCB, PMS2, PMS2CL, PNN,
PNPLA2, PNPLA6, PNPLA7, PNPLA8, PNPT1, PNRC1, PNRC1-DT, PNRC2, POC1A, POC5, PODXL2, POFUT1, POFUT3, POFUT4, POGK, POGZ, POLA2, POLB, POLD1, POLD4, POLDIP2, POLDIP3, POLE, POLE2, POLE3,
POLG, POLG-DT, POLL, POLN, POLQ, POLR1A, POLR1F, POLR1G, POLR1H, POLR1HASP, POLR2B, POLR2C, POLR2E, POLR2H, POLR2I, POLR2J, POLR2J4, POLR2M, POLR3B, POLR3E, POLR3K, POM121, POM121C, POM121L2, POMGNT2,
POMT1, POMT2, PON2, POP1, POP4, POP7, POR, PORCN, PORCN-DT, POTEF, POU2AF1, POU2F1, POU2F2, POU4F1, POU6F2, PPA1, PPA2, PPARD, PPARGC1A, PPAT, PPCDC, PPFIA3, PPFIBP1, PPFIBP2, PPIAP68,
PPIB, PPID, PPIF, PPIL2, PPIL3, PPIL4, PPIP5K2, PPL, PPM1A, PPM1B, PPM1E, PPM1H, PPM1N, PPP1CB, PPP1CC, PPP1R10, PPP1R11, PPP1R12B, PPP1R12C, PPP1R13L, PPP1R15A, PPP1R1C, PPP1R21, PPP1R26, PPP1R35-AS1,
PPP1R37, PPP1R3C, PPP1R3D, PPP1R3E, PPP1R8, PPP1R9B, PPP2CB, PPP2R1A, PPP2R2A, PPP2R2D, PPP2R3B, PPP2R3C, PPP2R5B, PPP2R5C, PPP3CA, PPP3CB, PPP3CB-AS1, PPP3CC, PPP3R1, PPP4R2, PPP4R3A, PPP4R3B, PPP5C, PPP6R1, PPP6R3,
PPRC1, PPT2, PRADC1, PRAG1, PRAM1, PRC1, PRCC, PRCD, PRCP, PRDM10, PRDM11, PRDM2, PRDX1, PRDX4, PRELID2, PREPL, PREX1, PRH1, PRH1-PRR4, PRICKLE1, PRIMPOL, PRKAA1, PRKAB1, PRKAB1-AS1, PRKAB2,
PRKACA, PRKCE, PRKCH, PRKCI, PRKCSH, PRKDC, PRLHR, PRLR, PRMT1, PRMT2IP, PRMT5, PRMT5-DT, PRMT6, PRMT7, PRNP, PRO1804, PROCA1, PRODH2, PRORP, PROSER1, PROSER2-AS1, PROX1, PROX1-AS1, PROZ, PRP4K,
PRPF18, PRPF19, PRPF3, PRPF38A, PRPF4, PRPF40A, PRPF40B, PRPF6, PRPSAP1, PRPSAP2, PRR13, PRR15, PRR4, PRR5, PRRC2C, PRRG2, PRRT1, PRRT1B, PRRT3-AS1, PRSS27, PRSS48, PRUNE1, PRUNE2, PRXL2A, PSAP,
PSAT1, PSD2-AS1, PSD4, PSKH1, PSKH2, PSMA2, PSMA3, PSMA3-AS1, PSMA6, PSMA7, PSMB1, PSMB3, PSMB4, PSMB7, PSMC2, PSMC4, PSMC5, PSMD1, PSMD11, PSMD12, PSMD13, PSMD14-DT, PSMD3, PSMD4, PSMD5,
PSMD7, PSMD7-DT, PSMD8, PSMD9, PSME2, PSME3, PSME4, PSMF1, PSMG1, PSMG3, PSMG3-AS1, PSMG4, PSORS1C1, PSPC1, PSPH, PSTK, PSTPIP1, PTAR1, PTBP1, PTBP3, PTCD1, PTCD3, PTDSS1, PTDSS2, PTEN,
PTGES2, PTGES2-DT, PTGES3P4, PTK2, PTK2B, PTK7, PTMA, PTMS, PTP4A1, PTP4A2, PTPN12, PTPN23, PTPN23-DT, PTPN3, PTPN6, PTPRG, PTPRG-AS1, PTPRH, PTPRK, PTPRM, PTPRN, PTPRS, PTRH2, PTRHD1, PUM1,
PUM2, PUM3, PURA, PURPL, PUS1, PUS10, PUS7L, PVT1, PWP1, PWWP3A, PXK, PXMP2, PXN, PYCR2, PYCR3, PYGL, PYM1, PYROXD1, PYURF, QARS1, QKI, QRICH1, QSOX1, QTMAN, QTRT2,
R3HCC1, R3HCC1L, R3HDM2, R3HDM2-DT, R3HDML-AS1, RAB11A, RAB11B, RAB11B-AS1, RAB11FIP1, RAB11FIP3, RAB11FIP5, RAB13, RAB18, RAB20, RAB27A, RAB2B, RAB30, RAB30-DT, RAB31, RAB33B-AS1, RAB37, RAB3C, RAB3D, RAB3GAP2, RAB3IL1,
RAB40B, RAB42, RAB43, RAB5B, RAB5C, RAB5IF, RAB6A, RAB7A, RAB8A, RABEP2, RABGAP1L, RABGGTA, RABGGTB, RABIF, RABL2B, RABL6, RAD1, RAD17, RAD23A, RAD23B, RAD50, RAD51C, RAD51D, RAD52, RAD54L,
RAD9A, RAD9B, RADIL, RAF1, RAG1, RALBP1, RALGAPA2, RALGPS1, RAMP1, RAN, RANBP1, RANBP3, RANBP3-DT, RANGAP1, RANGRF, RAP1GAP, RAP2A, RAP2B, RAP2C, RAPGEF1, RARA, RARG, RARS1, RASAL2, RASAL2-AS1,
RASGRF1, RASGRP2, RASSF4, RASSF5, RASSF7, RAVER2, RBBP5, RBBP6, RBBP9, RBFOX2, RBIS, RBM12, RBM15, RBM15B, RBM17, RBM18, RBM23, RBM25, RBM28, RBM33, RBM33-DT, RBM34, RBM39, RBM4, RBM45,
RBM47, RBM48, RBMS1, RBMX, RBPJ, RBPJL, RBSN, RBX1, RC3H1, RC3H1-DT, RC3H2, RCAN1, RCBTB1, RCBTB2, RCC1, RCC1L, RCC2-AS1, RCHY1, RCL1, RCN1, RCOR1, REEP3, REEP5, REG4, RELA,
REP15, REPIN1, REPS1, RER1, RERE, RERG, RERGL, RESP18, RETREG2, RETSAT, REV1, REV3L, REXO1, REXO4, RFC1, RFC2, RFC3, RFESD, RFFL, RFKP3, RFNG, RFPL2, RFT1, RGMB, RGMB-AS1,
RGN, RGPD8, RGS10, RGS14, RGS18, RGS20, RGS3, RGS4, RGS5, RGS6, RGS9, RHBG, RHEX, RHNO1, RHOB, RHOBTB3, RHOF, RHOG, RHOJ, RHOQ-AS1, RHOT2, RIC8B, RIDA, RIF1, RIMKLA,
RIN1, RING1, RINT1, RIOX1, RIPK4, RIT1, RITA1, RLF, RLIG1, RLIM, RMDN2, RMI1, RMI2, RMND1, RMND5A, RMND5B, RMP24, RMRP, RN7SKP175, RN7SKP218, RN7SKP38, RN7SKP57, RN7SKP92, RN7SL1, RN7SL2,
RN7SL233P, RN7SL242P, RN7SL3, RN7SL346P, RN7SL356P, RN7SL429P, RN7SL513P, RN7SL521P, RN7SL621P, RN7SL736P, RN7SL774P, RN7SL784P, RN7SL815P, RN7SL832P, RNA5SP146, RNA5SP18, RNA5SP19, RNA5SP21, RNA5SP221, RNA5SP237, RNA5SP417, RNA5SP418, RNA5SP448, RNA5SP60, RNA5SP89,
RNASE11, RNASE4, RNASEH1, RNASEH1-DT, RNASEH2B, RNASET2, RND2, RND3, RNF103, RNF103-CHMP3, RNF111, RNF113A, RNF122, RNF123, RNF128, RNF13, RNF130, RNF139, RNF139-DT, RNF141, RNF146, RNF149, RNF166, RNF167, RNF170,
RNF185, RNF187, RNF19A, RNF19B, RNF20, RNF213, RNF213-AS1, RNF215, RNF216, RNF216P1, RNF220, RNF24, RNF31, RNF34, RNF41, RNF43, RNF6, RNF7, RNF8, RNFT2, RNH1, RNMT, RNPC3, RNPC3-DT, RNPEP,
RNPS1, RNU1-1, RNU1-38P, RNU1-6P, RNU1-8P, RNU11, RNU12, RNU2-63P, RNU4-1, RNU4-2, RNU4ATAC, RNU5A-1, RNU5A-8P, RNU5B-1, RNU5D-1, RNU5E-1, RNU5E-4P, RNU5F-1, RNU6-1102P, RNU6-1106P, RNU6-1276P, RNU6-1299P, RNU6-1340P, RNU6-2, RNU6-317P,
RNU6-323P, RNU6-384P, RNU6-433P, RNU6-506P, RNU6-559P, RNU6-563P, RNU6-599P, RNU6-645P, RNU6-693P, RNU6-745P, RNU6-8, RNU6-880P, RNU6-883P, RNU6-92P, RNU6-992P, RNU6ATAC, RNU7-1, RNU7-183P, RNU7-194P, RNU7-27P, RNVU1-14, RNVU1-15, RNVU1-19, RNVU1-26, RNVU1-28,
RNVU1-6, RNY1, RNY1P11, RNY3, RNY3P16, RNY4P10, RO60, ROBO1, ROBO4, ROCK1P1, ROCK2, ROGDI, ROM1, ROMO1, RORA-AS1, RP2, RP9, RP9P, RPA1, RPAIN, RPE, RPF1, RPGR, RPGRIP1L, RPH3A,
RPH3AL, RPL10, RPL10A, RPL11, RPL12, RPL12P3, RPL13, RPL13A, RPL13P5, RPL14, RPL17, RPL17-C18orf32, RPL18, RPL21P42, RPL21P43, RPL22, RPL22L1, RPL22P19, RPL23, RPL23A, RPL23AP10, RPL23AP18, RPL23AP21, RPL23AP42, RPL23AP82,
RPL24, RPL26, RPL26L1, RPL26L1-AS1, RPL27, RPL27A, RPL29, RPL3, RPL30, RPL31, RPL32, RPL32P27, RPL32P3, RPL34, RPL34-DT, RPL35, RPL35AP17, RPL36, RPL36AL, RPL37, RPL37A, RPL37A-DT, RPL38, RPL4, RPL41,
RPL4P6, RPL5, RPL5P11, RPL6, RPL7A, RPL7AP22, RPL7P44, RPL8, RPL9, RPL9P12, RPL9P14, RPLP0P12, RPLP0P2, RPLP2, RPN1, RPN2, RPP14, RPP21, RPP30, RPPH1, RPRD1B, RPS10, RPS10-NUDT3, RPS13, RPS14,
RPS15, RPS15A, RPS16, RPS17, RPS20, RPS20P28, RPS20P29, RPS21, RPS21-DT, RPS24, RPS25, RPS26, RPS26P9, RPS27, RPS29, RPS4XP16, RPS4Y1, RPS6, RPS6KA3, RPS6KA5, RPS6KB1, RPS6KB2, RPS7, RPS8, RPSAP31,
RPTOR, RPUSD2, RRAGA, RRAGC-DT, RRAGD, RRAS, RRBP1, RREB1, RRM2, RRP1, RRP12, RRP15, RRP1B, RRP7BP, RRP8, RRS1, RRS1-DT, RSAD1, RSBN1L, RSF1, RSPH10B, RSPH10B2, RSPH14, RSPH3, RSPO2,
RSRP1, RSU1, RTBDN, RTF2, RTKN, RTKN2, RTL10, RTL9, RTN4, RTN4RL1, RTTN, RUFY1, RUFY3, RUNDC3A, RUNDC3B, RUSC1, RUSF1, RUSF1-DT, RUVBL1, RWDD3, RWDD3-DT, RXFP4, RXRB, RYK, RYR3,
RYR3-DT, S100A2, S100A7A, S100P, S100PBP, S1PR4, SAA4, SAAL1, SACM1L, SAFB2, SALL1, SAMD14, SAMD3, SAMD4A, SAMD4B, SAMM50, SANBR, SAP30, SAP30-DT, SAP30L, SAP30L-AS1, SAPCD1, SAR1A, SAR1B, SARAF,
SARDH, SARM1, SARS2, SART1, SASS6, SATB2, SAXO1, SAYSD1, SBDS, SBDSP1, SBF2-AS1, SBNO2, SCAF1, SCAF11, SCAI, SCAMP1, SCAMP1-AS1, SCAMP3, SCAMP5, SCAND1, SCAND3, SCAND3-AS1, SCAP, SCAPER, SCARB1,
SCARNA16, SCAT1, SCAT8, SCG2, SCG3, SCG5, SCGN, SCIRT, SCLY, SCMH1-DT, SCN2A, SCN3A, SCN4B, SCNN1G, SCP2, SCP2D1, SCRT1, SCTR-AS1, SCUBE1, SDAD1, SDAD1P1, SDCBP, SDCBP2, SDCCAG8, SDF2,
SDHA, SDHAF1, SDHAF2, SDHAF3, SDHAP1, SDHAP2, SDHAP4, SDHC, SDHD, SDK1, SDK2, SEC13, SEC14L1, SEC16A, SEC22B, SEC23A, SEC23A-AS1, SEC24A, SEC24C, SEC31A, SEC31B, SEC61A1, SEC62, SEC63, SECISBP2L,
SECTM1, SEH1L, SEL1L, SELENOK, SELENOM, SELENOP, SELENOS, SELENOT, SELL, SEMA3B, SEMA3G, SEMA4B, SEMA4C, SEMA4G, SEMA6A, SEMA6C, SENP1, SENP3, SENP5, SENP6, SENP7, SEPHS1, SEPTIN10, SEPTIN11, SEPTIN2,
SEPTIN4-AS1, SEPTIN7, SEPTIN7-DT, SEPTIN7P13, SEPTIN7P2, SEPTIN7P9, SEPTIN8, SEPTIN9, SERAC1, SERBP1, SERF2, SERGEF, SERINC5, SERP1, SERPINA1, SERPINA10, SERPINA11, SERPINA4, SERPINA5, SERPINA6, SERPINA7, SERPINB8, SERPINC1, SERPINE1, SERPINF1,
SERPINF2, SERPINI1, SERTAD2, SERTAD3, SERTAD3-AS1, SESN1, SESN2, SETBP1, SETBP1-DT, SETD1B, SETD5, SETD9, SETDB1, SETX, SEZ6, SEZ6L, SEZ6L2, SF1, SF3A2, SF3A3, SF3B1, SF3B4, SF3B5, SF3B6, SFI1,
SFN, SFPQ, SFSWAP, SFT2D1, SFT2D2, SFTPD, SFXN3, SFXN4, SFXN5, SGK1, SGK2, SGK3, SGO2, SGTA, SH2B1, SH2D4A, SH2D5, SH3BGRL3, SH3BP1, SH3BP2, SH3BP5L, SH3D19, SH3GL1, SH3KBP1, SH3PXD2A,
SH3PXD2B, SH3TC1, SH3YL1, SHANK2, SHC1, SHC2, SHCBP1, SHF, SHFL, SHH, SHISA8, SHLD2, SHMT2, SHOC1, SHQ1, SIAE, SIAH1, SIAH2, SIDT2, SIGIRR, SIK2, SIKE1, SIL1, SIN3A, SIPA1L3,
SIRAL2, SIRT1, SIRT2, SIRT3, SIRT4, SIRT6, SIX1, SIX4, SKA1, SKA3, SKIC3, SKIC8, SKIL, SKOR1, SKP2, SLAIN2, SLBP, SLC10A3, SLC10A7, SLC11A2, SLC12A1, SLC12A4, SLC12A9, SLC13A3, SLC13A5,
SLC14A2, SLC15A4, SLC16A13, SLC16A3, SLC16A5, SLC17A1, SLC17A5, SLC17A6, SLC18B1, SLC19A3, SLC1A3, SLC1A5, SLC20A2, SLC22A10, SLC22A11, SLC22A23, SLC22A25, SLC22A31, SLC22A5, SLC22A9, SLC23A1, SLC24A1, SLC25A10, SLC25A11, SLC25A12,
SLC25A13, SLC25A16, SLC25A22, SLC25A23, SLC25A25, SLC25A27, SLC25A3, SLC25A36, SLC25A40, SLC25A42, SLC25A44, SLC25A45, SLC25A46, SLC25A51, SLC25A6, SLC26A1, SLC27A2, SLC27A5, SLC28A1, SLC2A1, SLC2A1-DT, SLC2A2, SLC2A3, SLC2A4, SLC2A4RG,
SLC2A9, SLC2A9-AS1, SLC30A1, SLC30A5, SLC30A6, SLC30A6-DT, SLC31A1, SLC31A2, SLC33A1, SLC34A1, SLC35A5, SLC35B1, SLC35C1, SLC35D1, SLC35D4, SLC35E1, SLC36A1, SLC37A4, SLC38A1, SLC38A11, SLC38A12, SLC38A2, SLC38A6, SLC38A9, SLC39A11,
SLC39A13, SLC39A14, SLC39A3, SLC39A6, SLC39A8, SLC39A9, SLC3A2, SLC40A1, SLC41A3, SLC43A1, SLC44A1, SLC44A4, SLC45A4, SLC47A2, SLC48A1, SLC4A2, SLC4A7, SLC4A8, SLC4A8-AS1, SLC50A1, SLC51A, SLC51B, SLC5A6, SLC5A9, SLC61A1,
SLC68A1, SLC6A11, SLC6A12, SLC6A15, SLC6A6, SLC6A9, SLC71A2, SLC71A3P, SLC7A11, SLC7A2, SLC7A5, SLC7A6, SLC7A6OS, SLC7A7, SLC7A9, SLC8A2, SLC8B1, SLC9A1, SLC9A3, SLC9A3-OT1, SLC9B1, SLC9D1, SLCO2B1, SLCO4A1, SLCO4A1-AS1,
SLCO4C1, SLF2, SLIRP, SLIT3, SLK, SLMAP, SLU7, SLX4IP, SLX9, SMAD3, SMAD3-AS1, SMAD4, SMAD5, SMAD7, SMAGP, SMARCA4, SMARCAD1, SMARCAD1-DT, SMARCAL1, SMARCC2, SMARCD1, SMARCD2, SMC3, SMC4, SMCO4,
SMDT1, SMG1, SMG1P3, SMG5, SMG6, SMG7, SMG7-AS1, SMG8, SMIM13, SMIM19, SMIM2-AS1, SMIM24, SMIM26, SMIM29, SMLR1, SMN2, SMOX, SMPD3, SMPD4, SMTN, SMUG1, SMURF2, SMYD4, SNAI3-AS1, SNAP23,
SNAP25-AS1, SNAP47, SNAPC3, SNAPIN, SND1, SNF8, SNHG1, SNHG10, SNHG11, SNHG16, SNHG17, SNHG20, SNHG25, SNHG3, SNHG31, SNHG32, SNHG5, SNHG7, SNHG8, SNN, SNORA13, SNORA21, SNORA24, SNORA48, SNORA50C,
SNORA73A, SNORA74C-1, SNORA7A, SNORA80A, SNORC, SNORD104, SNORD115-24, SNORD12C, SNORD13, SNORD25, SNORD26, SNORD27, SNORD3J, SNORD42B, SNORD43, SNORD45C, SNORD46, SNORD48, SNORD54, SNORD55, SNORD58B, SNRK, SNRNP25, SNRNP27, SNRNP35,
SNRPA, SNRPA1, SNRPA1-DT, SNRPB, SNRPB2, SNRPC, SNRPD1, SNRPD3, SNRPE, SNRPF, SNRPF-DT, SNTB2, SNTG1, SNU13, SNUPN, SNW1, SNX1, SNX10, SNX10-AS1, SNX14, SNX15, SNX16, SNX17, SNX18, SNX19,
SNX2, SNX27, SNX7, SOAT2, SOCS3, SOCS4, SOCS5, SOCS6, SOCS7, SOD1, SOD2, SORBS2, SORBS3, SORD2P, SORL1, SORT1, SOS2, SOWAHC, SOX12, SOX13, SOX2-OT, SOX5, SOX6, SP140L, SP5,
SP7, SPA17, SPACA5, SPAG4, SPAG6, SPAG8, SPAG9, SPART, SPAST, SPATA1, SPATA20, SPATA4, SPATA6L, SPATA7, SPATS2L, SPC25, SPCS1, SPCS3, SPCS3-AS1, SPDL1, SPEF1, SPG11, SPG21, SPHK1, SPHK2,
SPICE1, SPICP4, SPIDR, SPIN1, SPIRE2, SPMIP6, SPOCK2, SPON2, SPOP, SPOUT1, SPPL2A, SPPL2B, SPPL3, SPR, SPRED1, SPRED2, SPRING1, SPRY1, SPRY2, SPRYD4, SPRYD7, SPTB, SPTBN1, SPTLC1, SPTLC2,
SPTSSB, SPTY2D1, SQSTM1, SRA1, SRARP, SRC, SRCAP, SRCAP-AS1, SRCIN1, SRD5A3-AS1, SREBF1, SREK1, SRFBP1, SRGAP1, SRGAP3, SRI, SRP19, SRP68, SRP72, SRP72P2, SRP9, SRPRB, SRRM3, SRRT, SRSF10,
SRSF11, SRSF2, SRSF5, SRSF6, SRSF8, SRXN1, SS18, SS18L1, SSB, SSBP1, SSNA1, SSR1, SSR2, SSR3, SSR4P1, SSRP1, SSTR5, SSTR5-AS1, SSU72, SSU72-AS1, ST20, ST20-MTHFS, ST3GAL1, ST3GAL2, ST3GAL5,
ST6GAL1, ST6GALNAC6, ST7L, STAG2, STAG3L3, STAG3L5P, STAMBP, STARD13, STARD4, STARD5, STARD6, STARD9, STAT1, STAT2, STAT3, STAT5B, STAU1, STAU2, STC2, STEAP1, STEAP2, STEEP1, STIM1, STIMATE, STIMATE-MUSTN1,
STK11IP, STK16, STK17A, STK17B, STK25, STK3, STK32C, STK33, STK35, STK4, STK4-DT, STK40, STKLD1, STMN3, STN1, STOM, STOML1, STOML2, STPG1, STRADA, STRADB, STRIP1, STRN, STT3B, STUB1,
STUB1-DT, STUM, STX10, STX16, STX16-NPEPL1, STX18, STX18-AS1, STX8, STXBP4, STXBP5L, SUB1, SUCLG1, SUDS3, SUFU, SUGCT, SUGT1, SUGT1-DT, SUGT1P3, SUGT1P4-STRA6LP, SUGT1P4-STRA6LP-CCDC180, SULF2, SULT1A1, SULT1A2, SULT2A1, SULT2B1,
SULT6B1, SUMO1, SUN2, SUN3, SUOX, SUPT16H, SUPT3H, SUPT4H1, SUPT5H, SURF4, SUSD2, SVIL, SVOP, SWT1, SYAP1, SYBU, SYCE3, SYCP2, SYK, SYMPK, SYN1, SYNDIG1L, SYNE3-AS1, SYNJ1, SYNJ2BP,
SYNJ2BP-COX16, SYNM, SYNPO2L-AS1, SYNPR, SYP-AS1, SYPL1, SYS1, SYS1-DBNDD2, SYT12, SYT14, SYT4, SYT7, SYT9-AS1, SZRD1, TAB1, TAB3, TACC3, TACO1, TACR1-AS1, TADA1, TAF1, TAF11, TAF12, TAF13, TAF15,
TAF1B, TAF1C, TAF2, TAF3, TAF4, TAF5, TAF5L, TAF9, TAF9B, TAFA2, TAFA4, TAMM41, TANGO6, TANK, TAOK1, TARDBP, TARS1, TARS2, TAS1R1, TAS2R19, TAS2R2, TASOR, TASOR2, TATDN2, TATDN3,
TAX1BP1, TAX1BP3, TBC1D1, TBC1D10A, TBC1D12, TBC1D13, TBC1D14, TBC1D16, TBC1D17, TBC1D19, TBC1D20, TBC1D22A, TBC1D2B, TBC1D31, TBC1D3P7, TBC1D5, TBC1D8, TBC1D9B, TBCB, TBCD, TBCEL, TBL1X, TBL1XR1, TBP, TBPL1,
TBX15, TBX2, TCAF1, TCAM1P, TCEA1, TCEA2, TCERG1, TCF12, TCF19, TCF25, TCF3, TCF7L2, TCFL5, TCHP, TCIM, TCIRG1, TCP1, TCP11L1, TCTN1, TCTN3, TDG, TDP1, TDP2, TDRD10, TDRD3,
TDRD7, TDRKH, TDRKH-AS1, TDRP, TEAD4, TECPR1, TECR, TEDC1, TEF, TEFM, TEKT4, Telomerase-vert, TENT2, TERC, TERF2, TES, TESC, TESK2, TESMIN, TET1, TEX10, TEX14, TEX2, TEX22, TEX264,
TEX30, TEX55, TF, TFE3, TFEB, TFPI, TFRC, TGDS, TGFBI, TGFBR2, TGFBR3, TGFBR3L, TGIF1, TGILR, TGM2, TGM4, TGS1, THADA, THAP1, THAP12, THAP2, THAP4, THAP6, THBS4, THBS4-AS1,
THOC2, THOC3, THOC5, THUMPD1, THUMPD3, TIAL1, TIFA, TIGD1, TIGD2, TIGD6, TIGIT, TIMM10B, TIMM17A, TIMM22, TIMM23, TIMM29, TIMM50, TIMM8B, TIMMDC1, TIMP3, TINAG, TINF2, TIPARP, TIPE2, TIPIN,
TJAP1, TJP3, TK1, TK2, TKFC, TLCD3B, TLDC2, TLE3, TLE4, TLL2, TLR1, TLR6, TM2D1, TM4SF19-AS1, TM4SF4, TM4SF5, TM7SF2, TM7SF3, TM9SF2, TM9SF3, TM9SF4, TMA16, TMA7, TMBIM1, TMBIM6,
TMC1, TMC6, TMC7, TMC8, TMCC1, TMCC2, TMCC3, TMCO1, TMCO6, TMED2, TMED5, TMED7, TMED7-TICAM2, TMED9, TMEM101, TMEM102, TMEM106B, TMEM106C, TMEM108, TMEM120A, TMEM123, TMEM123-DT, TMEM126A, TMEM128, TMEM129,
TMEM131, TMEM134, TMEM138, TMEM139, TMEM140, TMEM141, TMEM14B, TMEM14B-DT, TMEM14C, TMEM150B, TMEM161B, TMEM161B-DT, TMEM167B, TMEM169, TMEM170A, TMEM175, TMEM179, TMEM179B, TMEM181, TMEM183A, TMEM186, TMEM200A, TMEM203, TMEM205, TMEM208,
TMEM212, TMEM214, TMEM218, TMEM220, TMEM222, TMEM230, TMEM232, TMEM237, TMEM242, TMEM245, TMEM248, TMEM250, TMEM254, TMEM255A, TMEM256, TMEM259, TMEM268, TMEM33, TMEM35B, TMEM37, TMEM39A, TMEM39B, TMEM41A, TMEM41B, TMEM43,
TMEM44, TMEM50B, TMEM63A, TMEM63B, TMEM68, TMEM69, TMEM72, TMEM79, TMEM82, TMEM87A, TMEM8B, TMEM91, TMEM98, TMEM9B, TMPO-AS1, TMPRSS3, TMPRSS6, TMSB10, TMT1B, TMTC2, TMTC3, TMTC4, TMX1, TMX3, TMX4,
TNF, TNFAIP1, TNFAIP2, TNFAIP3, TNFRSF10B, TNFRSF10B-AS1, TNFRSF10D, TNFRSF14, TNFRSF1A, TNFRSF21, TNFRSF8, TNFSF13, TNFSF14, TNFSF4, TNIP2, TNKS, TNKS2, TNKS2-DT, TNNT1, TNPO1, TNPO2, TNPO3, TNRC18, TNRC6A, TNRC6B,
TNRC6C, TNRC6C-AS1, TNS1, TNS2, TNS2-AS1, TOB2, TOE1, TOGARAM1, TOM1, TOMM20, TOMM22, TOMM40, TOMM40L, TOMM5, TOMM6, TOMM7, TOP3B, TOP6BL, TOR1A, TOR1AIP1, TOR1AIP2, TOR2A, TOX4, TP53, TP53BP2,
TP53INP2, TPBG, TPCN1, TPD52L2, TPH2, TPI1, TPI1P2, TPK1, TPM1, TPM3, TPM3P9, TPM4, TPRG1, TPRN, TPST1, TPT1, TPX2, TRA2A, TRA2B, TRABD2B, TRADD, TRAF2, TRAF3IP2-AS1, TRAF6, TRAFD1,
TRAIP, TRAK2, TRAM1, TRAM2, TRAM2-AS1, TRAPPC1, TRAPPC10, TRAPPC12, TRAPPC14, TRAPPC2L, TRAPPC4, TRAPPC5, TRAPPC6A, TRAPPC6B, TRAPPC8, TRAPPC9, TRAV13-1, TRAV20, TRAV40, TRAV41, TRAV5, TRAV8-3, TRAV8-6, TRAV9-2, TRBV29OR9-2,
TRBV8-1, TRCR1, TRDMT1, TREX1, TRGV7, TRGV9, TRIAP1, TRIB1, TRIB3, TRIM14, TRIM15, TRIM17, TRIM24, TRIM25, TRIM26, TRIM35, TRIM4, TRIM41, TRIM44, TRIM46, TRIM47, TRIM50, TRIM52, TRIM56, TRIM65,
TRIM67, TRIM74, TRIM8, TRIOBP, TRIP10, TRIP11, TRIP12, TRIP13, TRIP4, TRIQK, TRIT1, TRMO, TRMT1, TRMT10C, TRMT13, TRMT1L, TRMT2A, TRMT6, TRMT61A, TRMT61B, TRMU, TRNAU1AP, TRNP1, TROAP, TRPC2,
TRPC4AP, TRPC7, TRPT1, TRPV2, TRRAP, TRUB1, TRUB2, TSC22D1, TSEN15, TSEN54, TSFM, TSGA10, TSHR, TSHZ1, TSKU, TSKU-AS1, TSLIG3B, TSN, TSPAN1, TSPAN10, TSPAN31, TSPAN4, TSPEAR-AS1, TSPYL2, TSSC4,
TSSK3, TSSK6, TSTD3, TTBK1, TTBK2, TTC1, TTC13, TTC14, TTC14-DT, TTC17, TTC19, TTC21B, TTC23, TTC27, TTC28, TTC3, TTC31, TTC33, TTC34, TTC4, TTC5, TTC7A, TTC8, TTI2, TTK,
TTLL1, TTLL11, TTLL12, TTLL13, TTLL4, TTLL6, TTPAL, TTR, TUBA1B, TUBA1C, TUBA3FP, TUBA4A, TUBB3, TUBD1, TUBGCP3, TUBGCP5, TUBGCP6, TUFM, TUFT1, TULP3, TULP4, TUT1, TUT7, TVP23B, TVP23C,
TVP23C-CDRT4, TWF2-DT, TXN, TXNDC11, TXNDC12, TXNDC15, TXNDC5, TXNIP, TXNL4A, TXNRD1, TXNRD2, TYMP, TYMS, TYRO3, TYSND1, TYW1, TYW3, U2AF2, U2SURP, U2SURP-AS1, U8, U91324.1, UAP1, UBA1, UBA5,
UBA52, UBAC2, UBALD2, UBAP1, UBAP1L, UBAP2L, UBASH3B, UBB, UBC, UBE2A, UBE2B, UBE2D3, UBE2E3, UBE2F, UBE2F-SCLY, UBE2G1, UBE2G2, UBE2I, UBE2K, UBE2L3, UBE2M, UBE2Q1, UBE2V1, UBE2V1P4, UBE2V1P7,
UBE2V2, UBE2W, UBE2Z, UBE3D, UBE4A, UBFD1, UBL3, UBL5, UBL7, UBL7-DT, UBOX5, UBP1, UBR1, UBR2, UBR4, UBR5, UBTD1, UBTF, UBXN1, UBXN2A, UBXN6, UBXN8, UCHL3, UCHL5, UCKL1,
UEVLD, UFC1, UFSP1, UGDH, UGDH-AS1, UGGT1, UGGT2, UGT2A3, UGT2B10, UGT2B11, UGT2B11-AS1, UGT2B4, UGT2B7, ULK1, ULK3, UMPS, UNC13B, UNC13D, UNC50, UNC80, UNC93A, UPF3A, UPP2, UQCC1, UQCC2,
UQCC4, UQCC6, UQCRQ, URB2, URGCP, URM1, UROS, USB1, USE1, USF1, USH1G, USP1, USP10, USP11, USP12, USP14, USP15, USP22, USP24, USP3, USP30, USP31, USP32, USP34, USP34-DT,
USP35, USP36, USP39, USP4, USP40, USP43, USP44, USP45, USP49, USP54, USP6NL, USP8, USP9X, USPL1, UTP11, UTP15, UTP18, UTP23, UTP3, UTRN, UTS2B, UVSSA, UXS1, VAMP1, VANGL1,
VAPA, VARS1, VARS2, VASN, VASP, VAV3, VCF1, VCP, VDAC1, VEGFA, VEZT, VGF, VGLL4, VILL, VIP, VKORC1, VMA12, VMAC, VMP1, VNN3P, VPS13C, VPS25, VPS26A, VPS28, VPS29,
VPS33B, VPS33B-DT, VPS35L, VPS36, VPS37C, VPS37D, VPS41, VPS4A, VPS50, VPS51, VPS53, VPS72, VPS9D1, VRK3, VRTN, VSIG1, VSIG10, VSNL1, VTA1, VTI1A, VTN, VTRNA1-1, VTRNA1-2, VTRNA1-3, VWA5A,
VWA5B2, VWA7, VWA8, VWA8-AS1, VWC2L, WARS1, WARS2, WARS2-AS1, WAS, WASF1, WASF2, WASH2P, WASHC2A, WASHC2C, WASHC2FP, WASHC3, WASHC5, WBP4, WDFY1, WDFY2, WDFY3-AS2, WDHD1, WDR11, WDR11-DT, WDR12,
WDR13, WDR20, WDR24, WDR25, WDR26, WDR27, WDR31, WDR36, WDR4, WDR43, WDR45B, WDR47, WDR48, WDR53, WDR59, WDR5B, WDR5B-DT, WDR6, WDR70, WDR74, WDR77, WDR81, WDR86, WDR90, WDR91,
WEE2-AS1, WFDC3, WIPF2, WIPI1, WIPI2, WIZ, WNK4, WNT2B, WRAP53, WRNIP1, WSB1, WSB2, WTAP, WWC1, WWC2, WWOX, WWOX-AS2, XBP1, XIST, XKR4-AS1, XKR9, XPC, XPNPEP1, XPO6, XPOT,
XPOTP1, XPR1, XRCC3, XRN1, XTBD1, XXYLT1, XYLB, XYLT1, YARS1, YARS2, YBEY, YBX1, YBX1P7, YES1, YIF1A, YIPF2, YIPF7, YJU2, YJU2B, YKT6, YLPM1, YME1L1, YPEL1, YPEL2, YPEL5,
YTHDF1, YTHDF2, YWHAE, YWHAEP7, YWHAG, YWHAH, Y_RNA, Z82244.2, Z93241.1, Z93930.2, Z95114.4, Z99774.1, ZBBX, ZBED11, ZBED6, ZBED8L, ZBTB11, ZBTB14, ZBTB20, ZBTB24, ZBTB26, ZBTB33, ZBTB34, ZBTB35, ZBTB38,
ZBTB40, ZBTB41, ZBTB45, ZBTB48, ZBTB49, ZBTB9, ZC3H10, ZC3H11A, ZC3H12A, ZC3H13, ZC3H14, ZC3H15, ZC3H18, ZC3H3, ZC3H6, ZC3H7A, ZC3H7B, ZC3HAV1, ZC3HAV1L, ZC3HC1, ZCCHC10, ZCCHC2, ZCCHC4, ZCCHC9, ZCWPW1,
ZDHHC1, ZDHHC18, ZDHHC6, ZER1, ZFAND2A, ZFAND2B, ZFAS1, ZFC3H1, ZFHX3, ZFP30, ZFP36, ZFP62, ZFP69, ZFP91, ZFPL1, ZFPM1, ZFR, ZFYVE16, ZFYVE19, ZFYVE21, ZFYVE26, ZFYVE27, ZFYVE9, ZGPAT, ZHX1,
ZHX1-C8orf76, ZHX2, ZIM2, ZKSCAN1, ZKSCAN2, ZKSCAN3, ZKSCAN4, ZKSCAN8, ZMAT1, ZMAT2, ZMAT3, ZMIZ1, ZMIZ1-AS1, ZMIZ2, ZMYM6, ZMYND10, ZMYND8, ZNF106, ZNF121, ZNF140, ZNF148, ZNF165, ZNF174, ZNF175, ZNF18,
ZNF180, ZNF182, ZNF184, ZNF20, ZNF205, ZNF213, ZNF213-AS1, ZNF217, ZNF221, ZNF224, ZNF225, ZNF225-AS1, ZNF227, ZNF23, ZNF230, ZNF230-DT, ZNF234, ZNF24, ZNF248, ZNF25, ZNF25-DT, ZNF254, ZNF256, ZNF26, ZNF263,
ZNF266, ZNF267, ZNF268, ZNF271P, ZNF276, ZNF280A, ZNF280D, ZNF282, ZNF285, ZNF286A, ZNF286B, ZNF292, ZNF3, ZNF304, ZNF317, ZNF319, ZNF321P, ZNF331, ZNF335, ZNF337-AS1, ZNF34, ZNF341-AS1, ZNF343, ZNF350, ZNF354A,
ZNF354B, ZNF367, ZNF37A, ZNF383, ZNF384, ZNF385A, ZNF385C, ZNF391, ZNF394, ZNF398, ZNF407, ZNF407-AS1, ZNF410, ZNF417, ZNF420, ZNF425, ZNF426, ZNF426-DT, ZNF432, ZNF436, ZNF438, ZNF443, ZNF444, ZNF449, ZNF451,
ZNF460, ZNF461, ZNF470, ZNF470-DT, ZNF473, ZNF48, ZNF484, ZNF487, ZNF490, ZNF491, ZNF493, ZNF496, ZNF497, ZNF500, ZNF501, ZNF503, ZNF503-AS2, ZNF511, ZNF518A, ZNF519, ZNF527, ZNF528, ZNF528-AS1, ZNF529, ZNF529-AS1,
ZNF530, ZNF532, ZNF548, ZNF551, ZNF552, ZNF554, ZNF563, ZNF564, ZNF566, ZNF569, ZNF57, ZNF570, ZNF572, ZNF575, ZNF579, ZNF580, ZNF581, ZNF585A, ZNF585B, ZNF587B, ZNF589, ZNF592, ZNF593, ZNF596, ZNF598,
ZNF599, ZNF606-AS1, ZNF608, ZNF609, ZNF613, ZNF614, ZNF619, ZNF622, ZNF624, ZNF627, ZNF628, ZNF629, ZNF641, ZNF644, ZNF646, ZNF653, ZNF658, ZNF664, ZNF668, ZNF669, ZNF670, ZNF670-ZNF695, ZNF688, ZNF689, ZNF69,
ZNF691, ZNF696, ZNF7, ZNF70, ZNF700, ZNF703, ZNF706, ZNF708, ZNF721, ZNF738, ZNF74, ZNF740, ZNF746, ZNF749, ZNF75D, ZNF76, ZNF761, ZNF764, ZNF767P, ZNF768, ZNF770, ZNF773, ZNF775, ZNF775-AS1, ZNF776,
ZNF778, ZNF778-DT, ZNF780A, ZNF780B, ZNF781, ZNF786, ZNF787, ZNF790, ZNF791, ZNF799, ZNF8, ZNF8-DT, ZNF8-ERVK3-1, ZNF821, ZNF830, ZNF833P, ZNF837, ZNF84, ZNF84-DT, ZNF841, ZNF843, ZNF844, ZNF845, ZNF862, ZNF879,
ZNF892, ZNFX1, ZNG1A, ZNG1E, ZNG1F, ZNHIT1, ZNHIT3, ZNHIT6, ZNRF1, ZNRF2, ZNRF3, ZPR1, ZRANB2, ZRANB2-DT, ZRANB3, ZSCAN12, ZSCAN16-AS1, ZSCAN21, ZSCAN30, ZSCAN31, ZSCAN32, ZSWIM7, ZSWIM8, ZW10, ZWILCH,
ZWINT, ZXDC, ZZEF1, ZZZ3
